Organism: Gallus gallus
Source: Gene Ontology annotations
Aspect: cellular component
Evidence codes: IEA electronic annotation

Genes annotated directly (1):
- PDSS1: part of, IEA

GO term: heterotetrameric polyprenyl diphosphate synthase complex
A heterotetrameric complex located in the mitochondrial inner membrane that possesses polyprenyl diphosphate synthase activity involved in the synthesis of the isoprenoid chain of ubiquinone whose length varies between organisms. In S. pombe it is a heterotetramer of Dlp1 and Dps1.
Identifier: GO:0032478
Parent terms: is a polyprenyl diphosphate synthase complex; is a inner mitochondrial membrane protein complex
